# increased gamma-aminobutyric acid level

Organism: Mus musculus
Source: Mouse Genome Informatics, Mammalian Phenotype annotations of single-gene genotypes

increase in the amount of gamma-aminobutyric acid, a non-proteinogenic gamma-amino acid that is not incorporated into proteins and acts as the chief inhibitory neurotransmitter in the mammalian central nervous system

Genes whose perturbation gives this phenotype (3):
- Aldh5a1 (aldhehyde dehydrogenase family 5, subfamily A1): Aldh5a1<tm1Kmg>/Aldh5a1<tm1Kmg> PMID:11544478
- Atp1a2 (ATPase, Na+/K+ transporting, alpha 2 polypeptide): Atp1a2<tm2Kwk>/Atp1a2<tm2Kwk> PMID:15564586
- Pdxp (pyridoxal (pyridoxine, vitamin B6) phosphatase): Pdxp<tm1.2Ango>/Pdxp<tm1.2Ango> PMID:30327125

Identifier: MP:0030732
Synonyms: increased 4-aminobutanoic acid level; increased 4-aminobutyric acid level; increased GABA level
Parent terms: is a increased amino acid level; is a abnormal gamma-aminobutyric acid level
Child terms with annotated genes: increased urine gamma-aminobutyric acid level (1)
